Organism: Mus musculus
Source: Mouse Genome Informatics, Mammalian Phenotype annotations of single-gene genotypes

Genes whose perturbation gives this phenotype (6):
- Eif2ak1 (eukaryotic translation initiation factor 2 alpha kinase 1): Eif2ak1<tm1Jjch>/Eif2ak1<tm1Jjch> PMID:11726526
- Ahsp (alpha hemoglobin stabilizing protein): Ahsp<tm1Mjwe>/Ahsp<tm1Mjwe> PMID:12066189; Ahsp<tm1.1Mjwe>/Ahsp<tm1.1Mjwe> PMID:15545996; Ahsp<tm1Mjwe>/Ahsp<tm1Mjwe> PMID:15545996; 2 more
- Mir144 (microRNA 144): Mir144/Mir451a<tm1.1Mjwe>/Mir144/Mir451a<tm1.1Mjwe> PMID:20679398
- Prdx2 (peroxiredoxin 2): Prdx2<tm1Yu>/Prdx2<tm1Yu> PMID:12586629
- Mir451a (microRNA 451a): Mir144/Mir451a<tm1.1Mjwe>/Mir144/Mir451a<tm1.1Mjwe> PMID:20679398
- Hbb-b1 (hemoglobin, beta adult major chain): Hbb-b1<tm1Shs>/Hbb-b1<tm1Shs> PMID:12127975

Phenotype: increased number of Heinz bodies
presence of intracellular inclusions usually attached to the red blood cell membrane, resulting from oxidative injury to and precipitation of hemoglobin in red blood cells
Identifier: MP:0011171
Parent terms: is a abnormal erythrocyte morphology
